CUGGGCA
Mus musculus, miEAA, miRBase Seed family mature

microRNAs (2):
mmu-miR-1231-5p mmu-miR-6905-5p
